mitochondrial degradosome
Homo sapiens, Harmonizome dataset COMPARTMENTS Text-mining Protein Localization Evidence Scores

A mitochondrial protein complex with 3' to 5' exoribonuclease activity that participates in intron-independent turnover and processing of mitochondrial transcripts. In humans, the mitochondrial degradosome is a pentameric complex, and in yeast it exists as a heterodimer. (Gene Ontology, GO_0045025)

Set type: cellular component
Association: protein-cellular component associations from automated text-mining of biomedical literature
Measurement: association by text-mining

Genes (8):
SUPV3L1 PNPT1 LAMTOR5 PPP1R8 SNRNP200 TWNK REL BIRC5
